Organism: Homo sapiens
Source: Enrichr library DisGeNET
Set type: genes associated with a disease
Resource: https://www.disgenet.org

Genes (9):
- GCH1 (GTP cyclohydrolase 1)
- THAP1 (THAP domain containing 1)
- ALDH5A1 (aldehyde dehydrogenase 5 family member A1)
- GLRA1 (glycine receptor alpha 1)
- PRKN (parkin RBR E3 ubiquitin protein ligase)
- KMT2B (lysine methyltransferase 2B)
- TOR1A (torsin family 1 member A)
- PRKRA (protein activator of interferon induced protein kinase EIF2AK2)
- GNAL (G protein subunit alpha L)

Set: Dystonia, Secondary
